Organism: Homo sapiens
Source: Harmonizome dataset HMDB Metabolites of Enzymes
Set type: metabolite
Association: protein-metabolite associations by manual literature curation
Measurement: association by literature curation

Genes (34):
APOA1, APOA4, APOA5, APOB, APOC3, APOE, CD36, CEL, CES1, CETP, CPT1A, CPT1B, CPT2, DGAT1, DGAT2, LIPA, LIPC, LIPE, LIPF, LIPG, LPL, MGLL, MOGAT1, MOGAT2, MOGAT3,
MTTP, P4HB, PLB1, PNLIP, PNLIPRP1, PNLIPRP2, PNPLA3, PNPLA4, SLC27A1

Gene list: TG(22:5(4Z,7Z,10Z,13Z,16Z)/22:1(13Z)/22:6(4Z,7Z,10Z,13Z,16Z,19Z))
Link: http://www.hmdb.ca/metabolites/HMDB55019
